Transcription factor: WWTR1 (WW domain containing transcription regulator 1)
Species: Homo sapiens
Database: TransmiR v3, ChIP-seq

Level 1: binding at a predicted promoter (193):
hsa-mir-6800 hsa-mir-580 hsa-mir-29b-2 hsa-mir-1293 hsa-mir-25 hsa-mir-3125 hsa-mir-6860 hsa-mir-6751 hsa-mir-876 hsa-mir-10526 hsa-mir-99a hsa-mir-3122 hsa-mir-365b hsa-mir-6889 hsa-mir-6825 hsa-mir-6762 hsa-mir-548e hsa-mir-3919 hsa-mir-23b hsa-mir-649 hsa-mir-10401 hsa-mir-3657 hsa-mir-548aj-1 hsa-mir-181c hsa-mir-6775
hsa-mir-9986 hsa-mir-146a hsa-mir-125b-1 hsa-mir-190b hsa-let-7c hsa-mir-1234 hsa-mir-7975 hsa-mir-4518 hsa-mir-6737 hsa-mir-4725 hsa-mir-1243 hsa-mir-604 hsa-mir-3927 hsa-mir-760 hsa-mir-452 hsa-mir-4669 hsa-mir-24-1 hsa-mir-181d hsa-let-7a-1 hsa-mir-6886 hsa-mir-29c hsa-mir-106b hsa-mir-640 hsa-mir-4492 hsa-let-7d
hsa-mir-7107 hsa-mir-548q hsa-mir-616 hsa-mir-6782 hsa-mir-3648-1 hsa-mir-193b hsa-mir-486-1 hsa-mir-4524a hsa-mir-4511 hsa-mir-8079 hsa-mir-3155a hsa-mir-4737 hsa-mir-3128 hsa-mir-4530 hsa-mir-181a-2 hsa-mir-4648 hsa-mir-3926-2 hsa-mir-7845 hsa-mir-6777 hsa-mir-3529 hsa-mir-2355 hsa-mir-3646 hsa-mir-10393 hsa-mir-3941 hsa-mir-3140
hsa-mir-5689 hsa-mir-629 hsa-mir-5004 hsa-mir-4521 hsa-mir-6724-1 hsa-mir-8075 hsa-mir-489 hsa-mir-4260 hsa-mir-33b hsa-mir-7850 hsa-mir-4753 hsa-mir-5690 hsa-mir-335 hsa-mir-6715b hsa-mir-30c-1 hsa-mir-34c hsa-mir-3197 hsa-mir-4427 hsa-mir-30e hsa-mir-1184-1 hsa-mir-8082 hsa-mir-548aq hsa-mir-582 hsa-mir-7106 hsa-mir-211
hsa-mir-4776-2 hsa-mir-653 hsa-mir-27b hsa-mir-4638 hsa-mir-3198-2 hsa-mir-4503 hsa-mir-548h-1 hsa-mir-224 hsa-mir-4776-1 hsa-mir-548v hsa-mir-3928 hsa-mir-6772 hsa-mir-125b-2 hsa-mir-6853 hsa-mir-548h-2 hsa-mir-365a hsa-mir-151a hsa-mir-4465 hsa-mir-5584 hsa-mir-3202-1 hsa-mir-92b hsa-mir-12121 hsa-mir-1305 hsa-mir-6773 hsa-mir-4667
hsa-mir-93 hsa-mir-4258 hsa-mir-4749 hsa-mir-1537 hsa-mir-7976 hsa-mir-6883 hsa-mir-554 hsa-mir-548av hsa-mir-3142 hsa-mir-4793 hsa-mir-7853 hsa-mir-944 hsa-mir-199a-2 hsa-mir-4767 hsa-mir-10527 hsa-mir-6799 hsa-mir-3124 hsa-mir-4266 hsa-mir-873 hsa-mir-214 hsa-mir-4672 hsa-mir-6081 hsa-mir-4642 hsa-mir-4276 hsa-mir-296
hsa-mir-661 hsa-mir-601 hsa-mir-6090 hsa-mir-3619 hsa-mir-938 hsa-mir-7702 hsa-mir-6740 hsa-mir-298 hsa-mir-3649 hsa-mir-1226 hsa-mir-5003 hsa-mir-6506 hsa-mir-2278 hsa-mir-4660 hsa-mir-30a hsa-mir-1258 hsa-mir-6745 hsa-mir-6779 hsa-mir-484 hsa-mir-181b-2 hsa-mir-4676 hsa-mir-3688-2 hsa-mir-6764 hsa-let-7f-1 hsa-mir-8060
hsa-mir-6505 hsa-mir-12136 hsa-mir-12128 hsa-mir-3614 hsa-mir-4803 hsa-mir-7150 hsa-mir-9898 hsa-mir-34b hsa-mir-612 hsa-mir-3650 hsa-mir-4739 hsa-mir-711 hsa-mir-6842 hsa-mir-4279 hsa-mir-6846 hsa-mir-4479 hsa-mir-6757 hsa-mir-1910

Level 2: binding at a promoter supported by high-throughput data (78):
hsa-mir-636, hsa-mir-1287, hsa-mir-4307, hsa-mir-4435-1, hsa-mir-632, hsa-mir-4723, hsa-mir-4295, hsa-mir-646, hsa-let-7i, hsa-mir-6827, hsa-mir-3136, hsa-mir-301a, hsa-mir-4730, hsa-mir-611, hsa-mir-1915, hsa-mir-4763, hsa-mir-6843, hsa-mir-1288, hsa-mir-4451, hsa-let-7b, hsa-let-7a-2, hsa-mir-2117, hsa-mir-548d-1, hsa-mir-4450, hsa-mir-6733,
hsa-let-7a-3, hsa-mir-320b-2, hsa-mir-1248, hsa-mir-939, hsa-mir-3064, hsa-mir-589, hsa-mir-4707, hsa-mir-6875, hsa-mir-3915, hsa-mir-4435-2, hsa-mir-130a, hsa-mir-26a-2, hsa-mir-6837, hsa-mir-8081, hsa-mir-29b-1, hsa-mir-548ag-2, hsa-mir-5089, hsa-mir-5702, hsa-mir-21, hsa-mir-4293, hsa-mir-5094, hsa-mir-3656, hsa-mir-5047, hsa-mir-584, hsa-mir-6847,
hsa-mir-4461, hsa-mir-548f-5, hsa-mir-4721, hsa-mir-4485, hsa-mir-6849, hsa-mir-4728, hsa-mir-3121, hsa-mir-548ar, hsa-mir-4533, hsa-mir-6877, hsa-mir-454, hsa-mir-100, hsa-mir-5697, hsa-mir-1303, hsa-mir-6806, hsa-mir-5001, hsa-mir-5009, hsa-mir-548ah, hsa-mir-4663, hsa-mir-6766, hsa-mir-5692b, hsa-mir-4634, hsa-mir-29a, hsa-mir-562, hsa-mir-6878,
hsa-mir-28, hsa-mir-5006, hsa-mir-6743
